Organism: Bos taurus
Source: Gene Ontology annotations
Aspect: molecular function
Evidence codes: IBA biological aspect of ancestor; IDA direct assay; IEA electronic annotation

Genes annotated directly (1):
- LIPT1: enables, IDA PMID:17570395; IDA PMID:8206978; IBA; IEA

GO term: lipoyltransferase activity
Catalysis of the reaction: (R)-lipoyl-5'-AMP + L-lysyl-[lipoyl-carrier protein] = (R)-N6-lipoyl-L-lysyl-[lipoyl-carrier protein] + AMP + 2 H+.
Identifier: GO:0017118
Parent terms: is a acyltransferase activity, transferring groups other than amino-acyl groups
